Phenotype: Decreased circulating IgG1 concentration
Species: Homo sapiens
Database: Human Phenotype Ontology gene annotations
Description: A reduction in immunoglobulin levels of the IgG1 subclass in the blood circulation.
Identifier: HP:0032136
Synonyms: Decreased circulating IgG1 level; Decreased IgG1 level in blood
Parent terms: is a Decreased circulating IgG subclass concentration
Child terms with annotated genes: Chronic decreased circulating IgG1 concentration (2)

Genes with this phenotype in their diseases (1):
- IKZF2 (IKAROS family zinc finger 2): immunodysregulation with variable immunodeficiency and autoimmunity (OMIM:621233, 1/2)

Further genes annotated to more specific terms (2):
CR2 RNF113A
